# CST9

Organism: Homo sapiens
Source: miEAA, miRTarBase mature

microRNAs (15):
- hsa-miR-1207-3p
- hsa-miR-138-5p
- hsa-miR-149-3p
- hsa-miR-4723-5p
- hsa-miR-4728-5p
- hsa-miR-486-3p
- hsa-miR-5698
- hsa-miR-6750-5p
- hsa-miR-6785-5p
- hsa-miR-6805-5p
- hsa-miR-6825-5p
- hsa-miR-6870-5p
- hsa-miR-6883-5p
- hsa-miR-7111-5p
- hsa-miR-7978
